Non-classical monocyte:Bone Marrow
Homo sapiens, Enrichr library CellMarker Augmented 2021

Set type: marker genes of a cell type
Resource: http://biocc.hrbmu.edu.cn/CellMarker/

Genes (102):
ADGRE3 AIF1 AOAH AQP9 BIN2 C1orf162 C3AR1 CCR1 CCR2 CCR5 CD163 CD300A CD300E CD300LB CD300LF CD53 CD93 CLEC12A CLEC7A CR1 CREBRF CSF1R CSF2RB CSF3R CTSS
CX3CR1 CXCR1 CXCR2 CYBB CYTH4 DPEP2 EVI2B F13A1 FCER1G FCGR2A FCGR2B FCGR2C FCGR3A FCGR3B FCN1 FCRL6 FGD2 FGL2 FGR FPR1 FPR2 GAPT GIMAP1 GIMAP4 GIMAP5
GIMAP6 GIMAP7 GIMAP8 GNLY GPR65 GZMH HBB HCK HK3 IGSF6 IL10RA IL18RAP IPCEF1 ITGAM ITGAX JAML LCP2 LILRA1 LILRB2 LRRC25 LST1 LY86 LYZ MNDA MPEG1
MS4A14 MS4A6A MS4A7 MYO1F NFAM1 P2RY13 P2RY14 PARVG PECAM1 PLEK PTGDR PTPRC RGS18 RNASE6 S100A12 SASH3 SECISBP2L SELL SIGLEC7 SIGLEC9 SLA SLC11A1 SPI1 TAGAP TLR8
TYROBP VNN2
